glycerol transmembrane transporter activity
Macaca mulatta, Gene Ontology annotations

Enables the transfer of glycerol from one side of a membrane to the other. Glycerol is 1,2,3-propanetriol, a sweet, hygroscopic, viscous liquid, widely distributed in nature as a constituent of many lipids.

Identifier: GO:0015168
Parent terms: is a carbohydrate transmembrane transporter activity; is a polyol transmembrane transporter activity
Child terms with annotated genes: glycerol channel activity (5)
Aspect: molecular function
Evidence codes: IEA electronic annotation

Genes annotated directly (1):
- AQP2 (aquaporin 2): enables, IEA

Further genes annotated to more specific terms (5):
AQP3 AQP10 AQP11 AQP7 AQP9
